Gene list: cardiolipin acyl-chain remodeling
Species: Homo sapiens
Database: Harmonizome dataset GO Biological Process Annotations
Description: Remodeling the acyl chains of premature (de novo synthesized) cardiolipin (1,3-bis(3-phosphatidyl)glycerol), through sequential deacylation and re-acylation reactions, to generate mature cardiolipin containing high-levels of unsaturated fatty acids. (Gene Ontology, GO_0035965)
Link: http://amigo.geneontology.org/amigo/term/GO:0035965
Set type: biological process
Association: gene-biological process associations from curated gene annotations
Measurement: association by literature curation

Genes (7):
- HADHA (hydroxyacyl-CoA dehydrogenase trifunctional multienzyme complex subunit alpha)
- HADHB (hydroxyacyl-CoA dehydrogenase trifunctional multienzyme complex subunit beta)
- LCLAT1 (lysocardiolipin acyltransferase 1)
- PLA2G4A (phospholipase A2 group IVA)
- PLA2G6 (phospholipase A2 group VI)
- TAFAZZIN (tafazzin, phospholipid-lysophospholipid transacylase)
- THEM5 (thioesterase superfamily member 5)
